Organism: Mus musculus
Source: miEAA, miRWalk GO mature

microRNAs (17):
mmu-miR-26a-5p, mmu-miR-155-5p, mmu-miR-223-3p, mmu-miR-30e-5p, mmu-miR-190a-5p, mmu-let-7b-5p, mmu-miR-324-3p, mmu-miR-136-5p, mmu-miR-21a-5p, mmu-miR-541-5p, mmu-miR-34b-5p, mmu-miR-9-5p, mmu-miR-7b-5p, mmu-miR-425-5p, mmu-miR-15a-5p, mmu-miR-149-5p, mmu-miR-301a-3p

microRNA set: GO0015459 potassium channel regulator activity
